Organism: Homo sapiens
Source: ChEA3 tissue library, upper GI
Content: genes co-expressed with the factor in samples of this tissue

Co-expressed genes (300):
CTD-2533K21.1, RP11-47G4.1, LAMTOR5P1, FAM86GP, RP3-522D1.2, RP4-728D4.3, CDK14, NTN5, RP11-29H23.5, RP3-403A15.1, RPL23AP55, RPS7P15, ST7, GPR143, SHROOM2, LIMS2, SNRPCP13, NOP56P2, SOHLH2, UVSSA, RADX, RPL21P133, POLN, ARGFX, INHCAP,
KLHL27, ADRB3, WDR55, SNAPC1, COL26A1, RP11-271C24.3, CH17-248H7.3, ABCB7, TENT2, ADAMTS19, AQP11, TARS3, IMPDH1P10, CTD-2547L16.3, RHD, CH17-164J11.1, LPAR4, NDUFA9P1, PLA2G15, PREX2, CLMP, ZNF248, ZDHHC17, RP11-231C18.3, FBXO3,
RBM28, RP11-701I24.1, AC009237.8, CTD-2021A8.3, GLYR1, SNCAIP, ZC3H11A, RP11-114G11.3, STX17, EIF1AXP1, DUXAP7, RAB15, RBMX, TOGARAM1, GPR37, SS18L1, AMER3, COX15, CNTNAP3P1, SETD1B, C22orf39, TPI1P1, AC000095.12, SOX7, POFUT2,
CREB3L2, DDX42, WDR25, MYH4, KCNN3, TRO, SYS1-DBNDD2, NEU3, RPL36AP10, MTRF1L, ZNF962P, SDAD1, RP11-701H24.9, NDUFS7, NPM1P39, RP11-532L16.1, VCPIP1, KIF25, RARS1P1, ZNF232, NXPH4, GPRASP3P1, LRRC17, IL17RA, CCDC27,
TMEM39A, CREBRF, KSR1, CCNL1, AC005752.10, RP3-337H4.6, C4B_2, TAF11, AC010240.2, TBX19, CLCN7, DPY19L1P2, GALNT1, HECW2, RPL21P119, MRM3, RP11-34P1.1, CD248, TRIM5, RABGGTB, NOP56, RPS20P35, SLC71A1, BLTP3A, CSPG5,
CBR4, GLUD2, BLOC1S4, AC096949.1, AXL, STARD8, NPHP3, CCAR1, ATF7, CH17-13I23.3, SERBP1P1, NOP58, DNAJB4, UBIAD1, SIAE, MYO1G, AC138517.6, FZD4, DLC1, CSKMT, C6orf120, NOTO, SCAND3, EEF1A1P5, POR,
UBA52P3, ZNF10, RPL23A, OR2A4, PTPRB, RPL17P50, AC013399.3, RP11-540D14.8, LRRC3B, RP11-162P23.2, CEP162, ATF6, RP4-635E18.9, CMA1, NPM3, RP11-456P18.2, GASK1A, HOXA7, RP5-877J2.1, CTC1, NPM1P33, WDR20, RP11-824M15.3, BRAF, KCNG3,
TMC5, U2AF1L4, CLIC4P1, FCGR2A, DDX39B, BCLAF3, TMEM107, NOP53, BCO2, NPM1P36, PARGP1, SCML2, ZNF439, RPL17, HSPA12B, EOLA1, POLA2, MED10, AC009065.1, ZNF75A, GNL3, RP11-1070A24.1, FAM90A2P, GMEB2, ANKRD16,
RIPK3, PDCD6IPP1, ZMYM4, TTC39A, SNHG32, PSEN1, PDE3A, ADCY9, FEM1B, RPL7P9, RNF115, CLDN16, RP3-347M6.2, TTC23, SNRPCP3, RPL7P1, STK33P1, ACVR1, RANBP1, SGSH, S1PR3, UBAP2, FIP1L1, CTD-3138B18.4, MICALL2,
PANK2, RP11-266L9.4, RPS10P3, RP11-820K3.2, AL590762.6, MRPL22, CTC-512J12.7, PLIN2, F8, POM121B, MTRNR2L4, AGTR1, LIG4, UBE2G2, RP11-841C19.1, HES7, STPG4, ACMSD, RP11-408P14.1, RPL7AP60, GOLGA8J, ACP5, ALDH5A1, SETDB1, CDC5L,
RAX2, AC092569.2, NRL, UBE2Q2, EIF4A2, TAF1D, DKC1, ELK3, RP11-26H16.4, CTD-2015B23.2, PGGT1BP1, FSD2, C5orf63, TLDC2, ANKRD26P4, SETDB2, ZNF550, TAOK1, PROS2P, TGM7, ROR2, RP4-781L3.1, CPNE9, NPIPB8, MAP2K4,
FGD5, PPP1R14D, CLASP1, AC007325.3, AC023491.1, KCNJ13, ATG2A, SLF2, AASS, ELP1, RLIMP2, USP29, BMPR1AP1, NLRP6, LAMA2, HNRNPKP2, TCAF1P1, TAS1R1, RPL21, DAQB-331I12.15, RP4-725G10.3, PKHD1L1, DDX53, RP4-775C13.1, ZNF783

Transcription factor: HOXB4 (homeobox B4)
